Organism: Homo sapiens
Source: Harmonizome dataset HPO Gene-Disease Associations
Set type: phenotype
Association: gene-phenotype associations by mapping disease genes to disease phenotypes
Measurement: association by data aggregation

Genes (28):
ALPL, ALX4, ANTXR1, COL1A1, COL1A2, COL2A1, CRTAP, EXT2, FAM111A, FIG4, HDAC6, HGSNAT, LBR, LMNA, MPL, NAGLU, NOTCH2, P3H1, PHF21A, RUNX2, SEC23A, SETBP1, SGSH, SLC25A19, TBCE,
TRIP11, WNT7A, ZMPSTE24

Set: abnormality of skull ossification
An abnormality of the process of ossification of the skull. (Human Phenotype Ontology, HP_0002703)
Link: http://compbio.charite.de/hpoweb/showterm?id=HP:0002703
